PMC9459384-Table6.XLSX-Foglio1-EV-miRNAs Up-Regulated Target N 246
Homo sapiens, Enrichr library Rummagene signatures

Study: PMC9459384
Set type: gene sets mined from supplementary tables of open-access papers
Resource: https://rummagene.com/

Labelled up (246):
AAK1, ABCA1, ABHD2, ADARB1, AGFG2, AGO1, AGO3, AKTIP, ANKH, ANKRD33B, ANKRD50, AP1G1, APP, ARAP2, ARID4B, ASB1, ATG14, ATG16L1, ATP2B1, ATXN1, B2M, BBX, BCL2L2, BIRC8, BNIP2,
BRMS1L, CADM2, CAPRIN2, CBX5, CCP110, CCSER2, CDKN1A, CELSR3, CEP43, CEP97, CFL2, CHIC1, CLIP4, CMTR2, CPEB4, CRCP, CROT, CSDE1, CTNNB1, CTSA, DAB2, DCBLD2, DDHD1, DDOST, DNAJB6,
DNAL1, DPYSL2, DSTYK, DUSP2, DYNC1LI2, DYRK2, E2F2, E2F3, E2F5, EGLN3, EIF2S1, EIF4G2, ELAVL2, ELMOD1, EMSY, ENPP5, ENTPD4, EPB41L5, ESR1, ETV1, F2RL3, FBXO10, FBXO48, FER, FGD6,
FHIT, FMNL3, FNDC3B, FOXJ3, GAB1, GABPB1, GBF1, GDPD5, GLO1, GNB5, GNS, HMGB3, HYCC2, IGF1R, ITGB8, KATNAL1, KCNB1, KIAA0513, KLHL15, KLHL28, KMT2A, KMT2B, KMT5B, KRAS, LCOR,
LDLR, LLPH, LPIN1, LRIT3, LRP12, LRPAP1, LZIC, MAP3K12, MAP3K2, MAP3K8, MAP7, MAPK7, MAPK9, MAPRE3, MAPT, MCL1, MECP2, MFN1, MFN2, MFSD8, MIMS1, MKRN1, MKRN4P, MOSMO, MTF1,
MTMR3, MXI1, MYLIP, NAPEPLD, NETO2, NFATC2IP, NIN, NPAT, NR2C2, NRIP3, NSD2, NUFIP2, OGA, OSTM1, OXR1, PAFAH1B1, PANK3, PBXIP1, PGM2L1, PKD2, PKNOX1, PLAG1, PLAGL2, PLEKHM1, PLEKHM3,
PLS1, PLXNA1, PNPO, POFUT1, POLQ, PPP1R12B, PPP6C, PRDM1, PRKACB, PRRG1, PTGS1, PTPRO, PUDP, QKI, RAB5B, RACGAP1, RBL1, RBL2, RBM12B, RGMB, RGS6, RLIM, RND3, RNF145, RORA,
RPF2, RUNX1, RUNX3, SACS, SAMD8, SAMTOR, SCAMP2, SECISBP2L, SEPTIN2, SERF1A, SERF1B, SESN3, SHOC2, SLC16A9, SLC22A23, SLC25A25, SLC4A7, SLK, SOCS6, SOX4, SSH2, STAT3, STK17B, STOX2, STX6,
TBC1D17, TCF4, TET3, TGFBR2, TMEM131L, TMEM167A, TMEM200C, TMEM242, TMEM267, TNKS2, TNRC6A, TP53INP1, TRIM37, TRIM44, TRIM71, TRIM8, TTC9, TTPAL, TXLNA, UBE3C, UBXN2A, UNK, USH1G, USP28, USP32,
USP6, VPS26A, VPS53, WAC, WDR37, WDR82, WEE1, WIPF2, XIAP, YES1, YOD1, ZBTB37, ZBTB44, ZBTB6, ZC3H12C, ZFYVE26, ZNF280B, ZNF385A, ZNF532, ZNFX1, ZRANB1
